Cell type: Glial cells, Kidney
Species: Homo sapiens
Database: singleCellBase
Papers: Single-cell analysis reveals congruence between kidney organoids and Human fetal kidney
Tissue: Kidney

Markers, PMID 30674341 (3):
- SOX2 (SRY-box transcription factor 2)
- TTYH1 (tweety family member 1)
- FABP7 (fatty acid binding protein 7)
